Organism: Homo sapiens
Source: Harmonizome dataset DisGeNET Gene-Disease Associations
Set type: disease
Association: gene-disease associations curated from genetic association studies
Measurement: genetic association by data aggregation from genome-wide association and other genetic association studies

Genes (120):
ABL1, ALG8, ALX3, AMER1, ANOS1, ASXL1, ATAD1, ATP6V1A, BCOR, BHLHA9, BLTP1, BRPF1, CCBE1, CCDC22, CDC42, CDH3, CDK13, CHD7, CHN1, CNTN1, COG1, COL11A1, COL25A1, COL3A1, CRLF1,
DCHS1, DPM1, DSE, DUSP6, DYM, ECEL1, EED, ERCC6, EZH2, FAT4, FGF17, FGF8, FGFR1, FGFR2, FGFR3, FLVCR1, GLI3, GNRH1, GNRHR, GORAB, H1-4, HOXD13, HS6ST1, HUWE1, IGF1,
ITCH, KDM5B, KIF15, KISS1, KISS1R, KLHL7, KRT9, LGI4, MAFB, MAGEL2, MAP3K7, MED12, MEGF8, MYBPC1, MYH3, MYO9A, NAA10, NALCN, NEK9, NOD2, NSMF, NUP88, NXN, ORC1, ORC4,
OSGEP, PAX2, PEX2, PEX5, PHGDH, PIEZO2, PIGL, POR, PQBP1, PRDM5, PRG4, PROK2, PROKR2, RAB23, ROR2, RPL10, SATB2, SETBP1, SKI, SLC26A2, SLC29A3, SMAD4, SMS, SNX14, SPART,
SPRY4, STAC3, STRA6, TAC3, TACR3, TBX15, TCTN3, TGDS, TGFBR1, TGFBR2, TLN2, TNNI2, TNNT3, TP63, TPM2, WDR11, WDR73, WIPI2, ZC4H2, ZNF469

Set: Acquired Camptodactyly
Link: https://www.disgenet.org/browser/0/1/0/C0221369
